PRKCQ (protein kinase C theta)
Homo sapiens, KEA3, PhosphoNetworks.rawKSI library

Content: substrates found on protein microarrays (PhosphoNetworks)

Substrates (52):
ABI2, AKAP10, ARIH2, CBL, CHGB, CSRP1, CSRP3, DSE, DTX1, EIF2AK2, EIF4H, ERCC6L, EZH1, FIP1L1, GCAT, GPBP1L1, HAND1, KHDRBS1, KHDRBS2, LAS1L, LZTS3, MAFB, MED15, MED16, MLF2,
MPP1, MTA1, NECAB1, NFATC4, NUAK1, NUP133, OTUD7B, PAGE4, PDS5A, PITX1, PLA2G4C, R3HDM2, RBPMS, SNUPN, SOX10, SP100, SSX2, SSX3, TEAD3, TRIM26, TRIP10, TSC22D4, UBE2L3, UBXN1, UHMK1,
ZDHHC5, ZMYM3
